# apoptotic process involved in blood vessel morphogenesis

Organism: Mus musculus
Source: Gene Ontology annotations
Aspect: biological process
Evidence codes: IGI genetic interaction; IMP mutant phenotype

Any apoptotic process that is involved in blood vessel morphogenesis.

Genes annotated directly (6):
- Wnt7b (WNT family member 7B): acts upstream of or within, IMP (occurs in eye) PMID:16163358; IMP (occurs in capillary) PMID:16163358
- Bax (BCL2-associated X protein): acts upstream of or within, IGI with Bak1 (occurs in eye) PMID:15955981; IGI with Bak1 (occurs in blood vessel) PMID:15955981
- Bak1 (BCL2-antagonist/killer 1): acts upstream of or within, IGI with Bax (occurs in eye) PMID:15955981; IGI with Bax (occurs in blood vessel) PMID:15955981
- Lrp5 (low density lipoprotein receptor-related protein 5): acts upstream of or within, IMP (occurs in eye) PMID:16163358; IMP (occurs in capillary) PMID:16163358
- Lef1 (lymphoid enhancer binding factor 1): acts upstream of or within, IMP (occurs in eye) PMID:16163358; IMP (occurs in capillary) PMID:16163358
- Spi1 (Spi-1 proto-oncogene): acts upstream of or within, IMP (occurs in eye) PMID:16163358; IMP (occurs in capillary) PMID:16163358

Identifier: GO:1902262
Synonyms: apoptotic cell death involved in patterning of blood vessels; apoptotic programmed cell death involved in patterning of blood vessels; programmed cell death by apoptosis involved in patterning of blood vessels
Parent terms: is a apoptotic process involved in morphogenesis; part of blood vessel morphogenesis
